# LEF1

Organism: Homo sapiens
Source: miEAA, NPInter mature

microRNAs (34):
- hsa-miR-136-3p
- hsa-miR-146a-3p
- hsa-miR-146b-5p
- hsa-miR-181b-3p
- hsa-miR-185-3p
- hsa-miR-186-3p
- hsa-miR-218-1-3p
- hsa-miR-22-3p
- hsa-miR-29b-2-5p
- hsa-miR-320b
- hsa-miR-320c
- hsa-miR-320d
- hsa-miR-338-3p
- hsa-miR-346
- hsa-miR-365a-3p
- hsa-miR-365b-3p
- hsa-miR-369-3p
- hsa-miR-370-3p
- hsa-miR-374b-3p
- hsa-miR-4262
- hsa-miR-4306
- hsa-miR-431-5p
- hsa-miR-4429
- hsa-miR-455-3p
- hsa-miR-4644
- hsa-miR-494-3p
- hsa-miR-495-3p
- hsa-miR-543
- hsa-miR-5590-3p
- hsa-miR-5688
- hsa-miR-665
- hsa-miR-6893-3p
- hsa-miR-7153-5p
- hsa-miR-760
